STAT5B (signal transducer and activator of transcription 5B) (part 1 of 2)
Homo sapiens, UniBind robust binding sites

Method: ChIP-seq peaks with a well-placed motif match, within 1000 bases of a transcription start site; from most of the collection's experiments

Genes with a site, most supported first (4771):
LINC01342, ATAD3A, AL590822.1, SKI, MORN1, RER1, ARHGEF16, LRRC47, CEP104, DFFB, KCNAB2, ACOT7, AL031848.2, CAMTA1, ENSG00000237436, PARK7, ENO1, ENO1-AS1, CA6, CLSTN1, CTNNBIP1, SRM, EXOSC10, ENSG00000230337, FBXO6,
AGTRAP, RNU5E-1, AL021155.5, MIIP, TNFRSF8, TNFRSF1B, MIR7846, AL031293.1, FHAD1-AS1, DNAJC16, ENSG00000270620, ENSG00000291077, CPLANE2, SZRD1, NBPF1, LOC107985101, LOC105376805, BX284668.6, ENSG00000290122, RCC2, ENSG00000290096, TMCO4, UBXN10, PLA2G2C, PINK1-AS,
DDOST, EIF4G3, ECE1-AS1, ENSG00000231978, USP48, ENSG00000283234, HNRNPR, E2F2, ID3, IFNLR1, RCAN3, RCAN3AS, SRRM1, RUNX3, SYF2, AL031432.4, ENSG00000284657, CRYBG2, ENSG00000289452, PIGV, GPATCH3, SLC9A1, TMEM222, STX12, AL020997.2,
MED18, RCC1, SNHG3, TRNAU1AP, ENSG00000277916, MATN1-AS1, AL354919.2, EIF3I, TMEM234, S100PBP, YARS1, ZMYM1, C1orf216, THRAP3, MEAF6, YRDC, C1orf122, UTP11, RRAGC, MACF1, CAP1, PPT1, ENSG00000290111, ZFP69, RIMS3,
NFYC, MIR30E, CITED4, ZMYND12, PPCS, YBX1, ENSG00000285728, CDC20, CDC20-DT, KDM4A, ENSG00000284989, IPO13, ENSG00000288573, SLC6A9, LOC107984948, DMAP1, TMEM53, ARMH1, RNU5D-1, KIF2C, BTBD19, LINC01144, TOE1, MUTYH, MMACHC,
CCDC163, PRDX1, PIK3R3, MKNK1, EFCAB14, STIL, CDKN2C, ENSG00000290102, EPS15, EPS15-AS1, NRDC, CC2D1B, AL513218.2, TUT4, ENSG00000230953, MAGOH, MAGOH-DT, NDC1, TCEANC2, TMEM59, MIR4781, ENSG00000225632, MIR4422HG, OMA1, AL035411.3,
NFIA, ALG6, ITGB3BP, EFCAB7, LINC01359, PDE4B, DNAI4, MIER1, ENSG00000289394, ANKRD13C, ANKRD13C-DT, LRRIQ3, FPGT, FPGT-TNNI3K, USP33, MIGA1, RNA5SP21, FUBP1, DNAJB4, AC103591.3, GIPC2, PRKACB, SSX2IP, MCOLN2, SYDE2,
ODF2L, HS2ST1, SELENOF, LMO4, GBP3, GBP2, ENSG00000289582, LOC105378842, GBP4, AC099063.4, AC099063.1, LRRC8C, LRRC8C-DT, ENSG00000271949, ZNF644, CDC7, BTBD8, RPL5, SNORA66, DIPK1A, ENSG00000289544, LOC124904219, DR1, ENSG00000223745, GCLM,
SLC44A3, SLC44A3-AS1, ALG14, RNU4-75P, AGL, SLC71A1, ENSG00000288826, TRMT13, SASS6, DBT, ENSG00000230287, CDC14A, ENSG00000224685, EXTL2, AC104506.1, ENSG00000230946, DPH5, DPH5-DT, S1PR1, ENSG00000225938, RNPC3, RNPC3-DT, PRMT6, SLC25A24, AL359258.2,
ENSG00000280186, GPSM2, CLCC1, AL356488.2, SCARNA2, PSRC1, GSTM4, CSF1, LAMTOR5, LAMTOR5-AS1, CEPT1, DRAM2, DENND2D, RNU6-151P, KRT18P57, WNT2B, RSBN1, AL137856.1, BCL2L15, SIKE1, ATP1A1-AS1, TTF2, CD101-AS1, MAN1A2, TENT5C,
WARS2, WARS2-AS1, NBPF8, HJV, LOC124904613, CHD1L, BOLA1, H2AC21, VPS45, ENSG00000285184, PRPF3, ENSG00000203804, ENSG00000289457, RN7SL473P, ENSA, ARNT, RPS27AP6, C1orf56, LYSMD1, ENSG00000163156, PIP5K1A, MRPL9, OAZ3, S100A10, AL450992.1,
SNAPIN, GATAD2B, LOC101928059, SLC39A1, CREB3L4, AL358472.3, JTB, JTB-DT, TPM3, UBAP2L, ADAR, SLC50A1, TRIM46, KRTCAP2, MUC1, GON4L, LAMTOR2, UBQLN4, LMNA, SLC25A44, GPATCH4, FCRL4, FCRL3, PYHIN1, IFI16,
AIM2, SLAMF8, TAGLN2, PIGM, SLAMF1, AL121985.1, CD48, F11R, ENSG00000232879, DEDD, UFC1, NDUFS2, ENSG00000289141, AL592295.4, AL592295.5, ATF6, ATF6-DT, NUF2, RGS5, LOC127814295, ALDH9A1, ENSG00000215838, TADA1, MPC2, DCAF6,
GPR161, FIRRM, METTL18, SCYL3, KIFAP3, PRRC2C, LOC100422548, METTL13, PIGC, SUCO, FASLG, Z97198.1, DARS2, CENPL, GAS5, RABGAP1L, CACYBP, LOC105371622, MRPS14, Y_RNA, KIAA0040, COP1, ENSG00000236021, TOR3A, LOC124900429,
ENSG00000231564, TOR1AIP1, AL353708.3, ENSG00000230124, MR1, AL355482.2, RGS16, LINC01686, SMG7, SMG7-AS1, RGL1, ARPC5, NIBAN1, IVNS1ABP, ENSG00000273004, TPR, ODR4, AL136987.1, LOC107985241, RGS13, RO60, UCHL5, KCNT2, CFH, ENSG00000289697,
ZBTB41, ENSG00000290127, LHX9, LOC124900414, DDX59, DDX59-AS1, TMEM9, PHLDA3, CSRP1, CSRP1-AS1, RABIF, TMEM183A, LINC01353, ENSG00000288925, DSTYK, LEMD1, RAB29, AC119673.1, PM20D1, RASSF5, EIF2D, FCMR, CD46, ENSG00000203709, TRAF3IP3,
C1orf74, IRF6, ENSG00000289700, UTP25, RCOR3, TRAF5, LINC00467, ENSG00000287033, PPP2R5A, AC092803.1, AC092803.4, BATF3, BROX, LOC105372984, DEGS1, NVL, DNAH14, LBR, TMEM63A, H3-3A, CTSBP1, ARF1, TRIM11, AL139288.1, TRIM17,
NUP133, ENSG00000223635, SIPA1L2, MAP3K21, RPS15P2, AL355472.2, AL160408.2, IRF2BP2, LINC01132, ENSG00000258082, AL732292.2, TOMM20, TBCE, LOC124904559, B3GALNT2, NID1, LGALS8, LGALS8-AS1, HEATR1, CHRM3-AS2, FH, MAP1LC3C, ZBTB18, COX20, BX323046.2,
HNRNPU, BX323046.1, ENSG00000272195, ZNF670-ZNF695, ZNF670, LOC100131465, ENSG00000233021, WDR37, ENSG00000229672, AL513303.1, LOC107984195, IL15RA, RPL32P23, LOC107984202, PRKCQ-AS1, SFMBT2, CELF2-AS1, USP6NL, UPF2, ENSG00000235763, MIR4293, FAM107B, DCLRE1C, MEIG1, VIM,
VIM-AS1, ENSG00000234961, NSUN6, MLLT10, AL158211.3, LOC124902392, KIAA1217, PRTFDC1, ENSG00000285859, ENKUR, THNSL1, MYO3A, APBB1IP, PDSS1, SELENOOLP, ENSG00000279212, MASTL, YME1L1, WAC, ENSG00000254635, BAMBI, SVIL, MAP3K8, ENSG00000289874, LOC105376478,
ENSG00000289898, ZEB1, ZEB1-AS1, AL121748.1, NRP1, RNU7-77P, CREM, GJD4-AS1, ZNF25, ZNF25-DT, ZNF33A, HNRNPF, ENSG00000230555, ZNF22-AS1, ZNF22, ZFAND4, ENSG00000289299, ERCC6, AC069547.2, CSTF2T, UBE2D1, CDK1, ARID5B, RTKN2, EGR2,
TATDN1P1, JMJD1C, JMJD1C-AS1, CTNNA3, AL133551.1, DDX50, VPS26A, HK1, TYSND1, LRRC20, VSIR, CHST3, DNAJB12, P4HA1, PPP3CB, PPP3CB-AS1, USP54, NDST2, ENSG00000272916, C10orf55, POLR3A, PPIF, TSPAN14, ENSG00000226659, AL844892.2,
RNU1-19P, ENSG00000271880, ENSG00000272734, AL136982.7, SHLD2, GLUD1, ATAD1, CFL1P1, PTEN, KLLN, MLDHR, ENSG00000227905, RNLS, ENSG00000289952, ACTA2-AS1, FAS, ACTA2, ENSG00000275693, CH25H, LIPA, IFIT3, IFIT1, IFIT5, RPP30, PCGF5,
FGFBP3, FGFBP3-AS1, BTAF1, CPEB3, MARCHF5, RNA5SP323, PLCE1-AS1, NOC3L, PAWRP1, SORBS1, CC2D2B, ENTPD1-AS1, PIK3AP1, ARHGAP19, ARHGAP19-SLIT1, FRAT1, C10orf62, ZFYVE27, GOLGA7B, GOLGA7B-DT, R3HCC1L, ENTPD7, AL133353.1, ERLIN1, CHUK,
ENSG00000227492, LZTS2, SFXN3, PDZD7, BTRC, LDB1, GBF1, NFKB2, MIR146B, RPS15AP29, NT5C2, PDCD11, ATP5MK, CFAP43, CFAP58, CFAP58-DT, PDCD4, ENSG00000203497, ZDHHC6, VTI1A, ENSG00000234017, CASP7, FAM204A, LINC00867, PRDX3,
WDR11, WDR11-DT, ATE1, ENSG00000226864, PLEKHA1, BUB3, FAM53B, EDRF1, EDRF1-DT, AL158835.2, LINC01163, CFAP46, MTG1, SIRT3, PSMD13, ENSG00000289568, PGGHG, AC136475.3, ENSG00000255533, IFITM1, IFITM3, AC136475.5, PTDSS2, PIDD1, RPLP2,
CHID1, ENSG00000230980, TSSC4, STIM1, STIM1-AS1, AC090587.2, MIR4687, TRIM21, ENSG00000291144, TRIM68, TRIM6, TRIM6-TRIM34, TRIM5, TRIM22, FHIP1B, CNGA4, SMPD1, TAF10, ENSG00000291143, EIF3F, RIC3, RIC3-DT, NRIP3, NRIP3-DT, TMEM41B,
ZNF143, ZNF143-AS1, AMPD3, CTR9, EIF4G2, LOC101928053, ZBED5, ZBED5-AS1, MICAL2, TEAD1, LINC02683, RRAS2, CYP2R1, CALCB, LDHA, UEVLD, TMEM86A, E2F8, PRMT3, FANCF, SVIP, AC006299.1, DCDC1, PAX6, ENSG00000281880,
ENSG00000285283, HIPK3, C11orf91, CD59, CAPRIN1, CAT, PDHX, APIP, ENSG00000289526, COMMD9, PRR5L, TRAF6, C11orf96, ACCS, PRDM11, ENSG00000254427, SLC35C1, ENSG00000289990, DGKZ, AMBRA1, ATG13, HARBI1, DDB2, NR1H3, ACP2,
PSMC3, NUP160, PTPRJ, CNOT12, AP000781.1, SLC43A3, TIMM10, SELENOH, ENSG00000254732, CTNND1, FAM111A, OSBP, ENSG00000255139, MRPL16, PRPF19, ENSG00000257052, SLC15A3, CD6, TKFC, DDB1, TMEM138, CYB561A3, CPSF7, SDHAF2, ENSG00000256591,
EEF1G, ENSG00000289562, TUT1, ENSG00000255508, B3GAT3, INTS5, SNORA57, CSKMT, ENSG00000255432, C11orf98, UBXN1, BSCL2, TTC9C, TMEM179B, AP001160.3, WDR74, SLC3A2, SNHG1, SNORD25, SNORD27, SNORD26, PLAAT5, PLAAT3, COX8A, ENSG00000256100,
OTUB1, FERMT3, TRPT1, NUDT22, FKBP2, LOC114841035, KCNK4, KCNK4-CATSPERZ, PRDX5, TRMT112, RASGRP2, SF1, ENSG00000269038, MAP4K2, MEN1, RPS16P6, VPS51, ZNHIT2, AP003068.3, ENSG00000278952, ENSG00000290057, NEAT1, MALAT1, ZNRD2, ENSG00000260233,
ENSG00000290026, EHBP1L1, ENSG00000289339, RELA, RELA-DT, CFL1, EFEMP2, FIBP, CCDC85B, FOSL1, KLC2, LOC124902694, RAB1B, ENSG00000254762, PELI3, CCS, CCDC87, RBM14, RBM14-RBM4, RBM4B, KDM2A, AP001885.2, NDUFV1, NDUFV1-DT, CHKA,
ENSG00000255236, PPP6R3, FADD, RNU7-105P, PDE2A, PDE2A-AS1, ATG16L2, ENSG00000285693, PAAF1, COA4, LOC100421622, NEU3, RPS3, SNORD15A, SNORD15B, ENSG00000255326, EMSY, EMSY-DT, AP001189.5, TSKU, TSKU-AS1, PAK1, AQP11, CLNS1A, ALG8,
KCTD21-AS1, AP003086.1, PRCP, RAB30, RAB30-DT, ANKRD42, ANKRD42-DT, CCDC90B, ENSG00000255234, DLG2, TMEM126B, ENSG00000254699, HIKESHI, RAB38, CTSC, LOC101929174, CHORDC1, ENSG00000280367, SMCO4, MED17, AMOTL1, ENSG00000245552, FAM76B, CEP57, CCDC82,
JRKL, BIRC2, ENSG00000288833, TMEM123, TMEM123-DT, DCUN1D5, CASP4LP, CASP1, ATM, C11orf65, POGLUT3, BTG4, MIR34C, MIR34B, AP002008.1, PIH1D2, NKAPD1, ENSG00000254638, LINC02762, RNU6-1107P, HTR3B, REXO2, BUD13, BUD13-DT, CEP164,
AP000892.1, CD3E, ATP5MG, AP001267.1, ENSG00000285827, COX7CP3, ENSG00000254621, RN7SL688P, ENSG00000254428, ENSG00000254909, RPS25, TRAPPC4, ENSG00000283704, VPS11, LOC124902769, DPAGT1, ENSG00000289124, CBL, USP2-AS1, ENSG00000289391, SORL1, SORL1-AS1, JHY, GRAMD1B, MIR4493,
OR6X1, FYRD1, SPA17, SIAE, HYLS1, DDX25, PUS3, ST3GAL4, GSEC, ETS1-AS1, ENSG00000288975, ENSG00000289223, PRDM10, PRDM10-DT, ZBTB44, SNX19, VPS26B, NCAPD3, ACAD8, THYN1, GLB1L3, ENSG00000289399, KDM5A, CCDC77, NINJ2-AS1,
NINJ2, WNT5B, ADIPOR2, DCP1B, AC005342.1, ENSG00000151067, ITFG2, ITFG2-AS1, ENSG00000258325, LOC124902860, CCND2, ENSG00000285901, TIGAR, FERRY3, RAD51AP1, AKAP3, NDUFA9, ENSG00000255639, CD9, NCAPD2, MRPL51, ZNF384, ENSG00000289303, COPS7A, AC125494.3,
ENSG00000288814, USP5, LRRC23, ENSG00000111671, RPL13P5, ENO2, C12orf57, RNU7-1, U47924.2, C1RL, C1RL-AS1, KLRG1, LOC105369728, ENSG00000291107, CD69, AC091814.1, KLRF2, ENSG00000255958, KLRD1, KLRK1, STYK1, LINC02366, RNU7-60P, ETV6, BCL2L14,
LRP6, BORCS5, LOH12CR2, CREBL2, GPR19, AC008115.1, APOLD1, GSG1, EMP1, H4C16, ARHGDIB, AEBP2, PYROXD1, ENSG00000250166, ENSG00000256774, LINC02909, DNAI7, ETFRF1, AC087239.1, ENSG00000289928, ENSG00000290042, MRPS35, ENSG00000256377, PTHLH, ERGIC2,
IPO8, AC012673.1, CAPRIN2, LINC00941, AC010198.1, ENSG00000252204, DNM1L, ENSG00000257643, YARS2, AC087588.3, GXYLT1, PRICKLE1, PUS7L, IRAK4, ARID2, ENSG00000289229, SCAF11, ENSG00000289046, PCED1B-AS1, RPAP3, ENSG00000257433, HDAC7, SENP1, PFKM, ASB8,
ZNF641, AC090115.1, KANSL2, CCNT1, CACNB3, DDX23, RHEBL1, DHH-AS1, LMBR1L, ENSG00000258017, TUBA1A, MCRS1, TMBIM6, COX14, AC074032.1, LARP4, DIP2B, ATF1, SLC11A2, ACVR1B, SOAT2, ENSG00000257808, CSAD, ZNF740, AAAS,
ATF7, ATF7-NPFF, HOXC5, CBX5, HNRNPA1, ENSG00000289154, OR6C4, CD63, CD63-AS1, GDF11, ORMDL2, SARNP, DGKA, IKZF4, RPS26, AC034102.3, PA2G4, MYL6B, MYL6, MYL6B-AS1, SMARCC2, AC073896.4, NABP2, ENSG00000144785, CNPY2,
PAN2, STAT2, TIMELESS, NACA, HSD17B6, PRIM1, B4GALNT1, SLC16A7, USP15, MIR6125, MON2, MON2-AS1, MIRLET7I, LINC01465, MIRLET7IHG, AC048341.2, RXYLT1, KICS2, ENSG00000243024, XPOT, RASSF3, RASSF3-AS1, TMBIM4, ENSG00000228144, HELB,
ENSG00000256077, IFNG-AS1, IFNG, IL22, NUP107, LOC100507250, RAB3IP, AC090116.1, TBC1D15, GLIPR1, KRR1, PHLDA1, ENSG00000257839, LINC02426, ENSG00000139323, GALNT4, ENSG00000270344, POC1B-GALNT4, LOC105369908, MRPL42, ENSG00000258271, SOCS2, SOCS2-AS1, CRADD, AC073655.2,
NDUFA12, NR2C1, LTA4H, CFAP54, SCYL2, DEPDC4, GAS2L3, GNPTAB, PMCH, ENSG00000281344, ASCL1, AC025265.2, HCFC2, GLT8D2, AC089983.2, TXNRD1, EID3, SLC41A2, CRY1, AC078929.1, ENSG00000258072, ENSG00000257221, SELPLG, CORO1C, UNG,
KCTD10, UBE3B, MVK, MMAB, FAM222A, TCHP, ANKRD13A, ENSG00000280426, GPN3, FAM216A, HVCN1, SH2B3, ATXN2, ATXN2-AS, ERP29, TMEM116, NAA25, PTPN11, AC079384.2, SPRING1, RNFT2, TESC, ENSG00000258285, AC131238.1, PEBP1,
BICDL1, RPLP0, PXN-AS1, COX6A1, ENSG00000111780, DYNLL1, SRSF9, RNF10, LOC128071547, RNF34, ORAI1, TMEM120B, LINC01089, CFAP251, B3GNT4, CLIP1, ENSG00000289831, ZCCHC8, AC127002.2, ATP6V0A2, ENSG00000286092, DNAH10, ENSG00000279283, EP400, GOLGA3,
CHFR, ENSG00000236617, ENSG00000255703, ZNF84, ZNF84-DT, ZNF140, MPHOSPH8, ZMYM5, AL355001.2, ENSG00000279065, GJB6, IFT88, LOC105370103, IL17D, AL161772.1, EEF1AKMT1, LATS2, SAP18, LOC124900339, ZDHHC20, FGF9, ENSG00000289860, SACS, PARP4, CPAP,
MTMR6, LINC00415, RNF6, AL138966.2, RPL21, ENSG00000234772, ENSG00000275294, GTF3A, MTIF3, ENSG00000289827, LNX2, ENSG00000186184, PAN3, SLC7A1, ENSG00000225039, UBE2L5, HMGB1, ALOX5AP, ENSG00000286286, HSPH1, BRCA2, ZAR1L, N4BP2L1, N4BP2L2, ENSG00000234535,
SPART-AS1, SPART, RFXAP, PROSER1, NHLRC3, ENSG00000215483, ENSG00000230710, MRPS31, ELF1, MTRF1, DGKH, EPSTI1, NUFIP1, GPALPP1, TPT1, ENSG00000170919, AL138963.4, SLC25A30, ENSG00000251015, COG3, ZC3H13, CPB2-AS1, LRCH1, RB1, RB1-DT,
LPAR6, Metazoa_SRP, ENSG00000233456, CYSLTR2, FNDC3A, AL161421.1, EBPL, KPNA3, AL136301.1, TRIM13, MIR3613, ENSG00000277752, ENSG00000275559, RPS4XP16, INTS6-AS1, WDFY2, CCDC70, NEK3, SUGT1, SUGT1-DT, ENSG00000237092, DIS3, PIBF1, UCHL3, ENSG00000261553,
SLAIN1, RBM26, RBM26-AS1, NDFIP2, NDFIP2-AS1, AL355481.1, MIR17HG, GPC5, ENSG00000289878, AL442067.1, RN7SKP9, GPR18, HMGB3P4, TM9SF2, ENSG00000203441, GGACT, TEX30, ARGLU1, ENSG00000272274, ING1, ANKRD10, ENSG00000290808, SALL4P4, MCF2L, LAMP1,
GAS6, CCNB1IP1, PARP2, AL355075.4, RPPH1, METTL17, ZNF219, SUPT16H, LOC107984643, CHD8, METTL3, TRAV2, TRAV14DV4, TRAV19, TRDV1, TRAV31, TRAV39, TRAJ54, TRAJ53, TRAJ55, TRAJ38, TRAJ37, TRAJ28, TRAJ27, TRAJ7,
ENSG00000259003, DAD1, LRP10, RBM23, ENSG00000237054, HAUS4, MIR4707, C14orf93, PSMB5, ACIN1, C14orf119, BCL2L2, PABPN1, AP1G2, DHRS4, DHRS4-AS1, DCAF11, NRL, RNF31, PSME2, ENSG00000259529, IRF9, MDP1, ENSG00000260669, RIPK3,
KHNYN, CBLN3, HECTD1, HEATR5A, HEATR5A-DT, CFL2, SRP54, ENSG00000258704, PPP2R3C, PRORP, ENSG00000258790, PSMA6, NFKBIA, ENSG00000258591, GEMIN2, PRPF39, PRPF39-DT, FKBP3, FANCM, RPS29, RN7SL1, RPL36AL, MGAT2, AL139099.1, NEMF,
RN7SL3, ENSG00000214900, VCPKMT, MAP4K5, ATL1, SAV1, ENSG00000289866, FRMD6, ENSG00000258537, GNG2, AL358333.3, ENSG00000258440, ENSG00000261208, ERO1A, PSMC6, FERMT2, ENSG00000285774, GCH1, MAPK1IP1L, DLGAP5, ENSG00000258469, KTN1, AP5M1, EXOC5, PSMA3,
TIMM9, KIAA0586, PRKCH, HIF1A, ENSG00000258777, PPP2R5E, ENSG00000261242, ESR2, AL161756.1, MTHFD1, ENSG00000234911, ZBTB25, ZBTB1, CHURC1-FNTB, CHURC1, FNTB, MAX, LINC02324, AL355076.2, MIR625, EIF1AXP2, RDH11, ZFP36L1, ENSG00000289626, ACTN1,
SUSD6, SRSF5, ENSG00000275630, SNORD56B, RBM25, MIDEAS, LINC02274, PTGR2, ENSG00000258653, ZNF410, ABCD4, ACYP1, ZC2HC1C, NEK9, AL049780.2, BATF, IFT43, VASH1, ENSG00000258569, AC007686.3, AHSA1, VIPAS39, SPTLC2, ENSG00000259096, RNU6-835P,
AL137230.1, TDP1, NRDE2, LINC02321, GPR68, CCDC88C, PPP4R3A, TC2N, GOLGA5, MIR3173, DICER1, DICER1-AS1, GLRX5, SNHG10, ATG2B, GSKIP, PAPOLA, ENSG00000260806, VRK1, LINC02325, LINC02914, ENSG00000289137, CYP46A1, EVL, WARS1,
WDR25, PPP2R5C, ENSG00000259088, ANKRD9, EIF5, ENSG00000291313, LOC124903398, PACS2, BRF1, TEDC1, IGHV4-80, ATP10A, ENSG00000271333, SLC12A6, ZNF770, RASGRP1, LINC02915, LOC105370777, THBS1, EIF2AK4, DISP2, ENSG00000289148, DNAJC17, ZFYVE19, SPINT1,
SPINT1-AS1, VPS18, INO80, OIP5-AS1, RTF1, ITPKA, LOC105370791, MGA, MIR626, ZNF106, HAUS2, LRRC57, ENSG00000285942, TTBK2, UBR1, TUBGCP4, ZSCAN29, ELL3, SERF2, MFAP1, CTDSPL2, ENSG00000259595, EIF3J, EIF3J-DT, AFG2B,
CEP152, ENSG00000259700, SHC4, SECISBP2L, DTWD1, FAM227B, ATP8B4, SLC27A2, TRPM7, LOC128092252, TMOD3, ENSG00000289025, AC023906.2, GNB5, ENSG00000259577, RSL24D1, RAB27A, AC018926.2, NEDD4, POLR2M, MINDY2, MINDY2-DT, SLTM, RNF111, ICE2,
RORA-AS1, TLN2, LACTB, USP3, SNX1, CIAO2A, CSNK1G1, PCLAF, ENSG00000259316, ZNF609, SPG21, RNU5B-1, DENND4A, AC011939.2, MAP2K1, SNAPC5, MIR4512, ZWILCH, RPL4, SMAD3, ENSG00000259347, AAGAB, IQCH, RNU6-1, ENSG00000289998,
KIF23, KIF23-AS1, BBS4, HIGD2B, ADPGK, ENSG00000259691, LOXL1-AS1, ARID3B, CSK, MIR4513, SCAMP2, MPI, FAM219B, PRMT2IP, MAN2C1, ENSG00000260274, AC105137.2, PTPN9, ACSBG1, IREB2, CHRNA5, CHRNB4, CTSH, MTHFS, ST20-MTHFS,
ENSG00000288604, BCL2A1, FAH, TLNRD1, ENSG00000277782, SNHG21, AC105339.6, C15orf40, ENSG00000288850, ENSG00000260608, BTBD1, MIR4515, HDGFL3, ENSG00000176700, ENSG00000291159, WDR73, ZNF592, ENSG00000285667, ALPK3, ENSG00000291212, AKAP13, MIR7706, HAPLN3, FANCI, IDH2,
GDPGP1, CIB1, ENSG00000284626, NGRN, ENSG00000275674, IQGAP1, AC124248.2, RN7SL363P, UNC45A, RCCD1, ENSG00000258384, PRC1, VPS33B, VPS33B-DT, AC068831.6, ENSG00000284946, AC106028.2, AC106028.4, MCTP2, LYSMD4, ADAMTS17, LINS1, ASB7, MRPL28, PIGQ,
ENSG00000282907, RAB40C, WDR24, Z92544.2, UNKL, UQCC4, CRAMP1, IFT140, NUBP2, SPSB3, MSRB1, RPS2, ENSG00000255198, ENSG00000255513, SNORA78, TBL3, ENSG00000277602, SYNGR3, AC005606.2, ABCA3, ABCA17P, ATP6V0C, ENSG00000259784, PRSS27, PRSS30P,
FLYWCH2, LOC124900372, IL32, OR1F2P, ZNF200, LINC00921, ENSG00000290183, ZNF174, ZSCAN32, TRAP1, CLEC16A, SOCS1, LITAF, TXNDC11, RSL1D1, ENSG00000263307, SMG1, ENSG00000260352, COQ7, COQ7-DT, GPRC5B, ACSM3, PDZD9, EEF2K, COG7,
LOC124903667, UBFD1, EARS2, TNRC6A, LCMT1, LCMT1-AS1, ZKSCAN2, ZKSCAN2-DT, IL4R, AC106739.1, IL21R, KATNIP, GTF3C1, SGF29, AC020765.2, ATXN2L, AC145285.6, RABEP2, C16orf54, AC009133.3, MAZ, AC009133.2, ENSG00000280607, PAGR1, CDIPT,
CDIPTOSP, AC120114.2, ENSG00000279789, TAOK2, LOC112694756, CORO1A, ENSG00000260219, DCTPP1, SEPHS2, ZNF747, ZNF747-DT, ENSG00000261459, ZNF785, AC093249.2, ZNF689, ENSG00000289491, ENSG00000288983, PHKG2, BCL7C, MIR762, AC135048.2, HSD3B7, STX1B, STX4, ZNF668,
ZNF646, ITGAX, ARMC5, AC026471.1, AC074050.2, CLUHP3, KRABD5, ZNF267, VPS35, ABCC11, ZNF423, ENSG00000279356, AC007610.2, CHD9, ENSG00000287909, IRX5, ENSG00000289307, BBS2, MT2A, ENSG00000260549, ENSG00000291105, MT1E, MT1A, ENSG00000205361, ENSG00000291095,
MT1F, MT1IP, MT1X, ENSG00000259827, HERPUD1, AC012181.2, NLRC5, CPNE2, ENSG00000260148, CCL17, CCDC102A, KATNB1, GINS3, AC009118.2, CNOT1, ENSG00000260851, TK2, CKLF, CKLF-CMTM1, CES4A, ENSG00000289415, CBFB, TRADD, FBXL8, HSF4,
E2F4, FBXL9P, TMEM208, ATP6V0D1, ATP6V0D1-DT, RIPOR1, ACD, PARD6A, GFOD2, EDC4, PLA2G15, CYB5B, DDX19B, ENSG00000260537, ST3GAL2, COG4, SF3B3, AP1G1, ATXN1L, ZNF821, IST1, PKD1L3, DHX38, TXNL4B, AC009053.2,
PDPR2P, MLKL, AC099508.1, ADAT1, WWOX, AC027279.1, AC009159.2, DYNLRB2, ENSG00000259867, LINC01227, CMC2, CENPN, ENSG00000286221, SDR42E1, MPHOSPH6, ENSG00000261029, ENSG00000261471, KLHL36, COX4I1, EMC8, IRF8, ENSG00000268804, ZCCHC14, APRT, AC135782.3,
CMPK1P2, ZNF276, FANCA, TCF25, DRC4, VPS53, GEMIN4, DBIL5P, INPP5K, PITPNA-AS1, HIC1, ENSG00000279040, MNT, METTL16, RAP1GAP2, EMC6, TAX1BP3, ARRB2, MED11, AC091153.4, RNF167, SLC25A11, SPAG7, AC004771.4, KIF1C,
INCA1, ZFP3, ZFP3-DT, ZNF232, ZNF232-AS1, RABEP1, AC015727.1, NUP88, RPAIN, DERL2, MIS12, MED31, C17orf100, BACC1, SLC16A13, PHF23, ACAP1, CHRNB1, ZBTB4, ENSG00000181222, EIF4A1, ENSG00000264772, DNAH2, NAA38, CNTROB,
TRAPPC1, ENSG00000214999, PER1, TMEM107, ENSG00000266824, SLC25A35, NDEL1, CFAP52, STX8, MAP2K4, RPL21P122, COX10, COX10-DT, PMP22, LOC124903931, ENSG00000279660, NCOR1, MIR1288, CENPV, TRPV2, AC093484.2, ENSG00000278864, PEMT, AC020558.1, SREBF1,
MIEF2, SMCR8, TOP3A, AC107982.2, SACK1G, B9D1, AC124066.1, MAPK7, SPECC1, WSB1, MIR4522, TNFAIP1, IFT20, BLTP2, SUPT6H, SDF2, NEK8, TRAF4, FLOT2, AC024267.6, ENSG00000263709, NUFIP2, TAOK1, AC068025.1, MIR4523,
SSH2, AC023389.1, NSRP1, AC104984.2, hsa-mir-423, MIR423, MIR3184, GOSR1, EVI2B, ENSG00000265118, EVI2A, RAB11FIP4, COPRS, UTP6, ENSG00000277511, MYO1D, MYO1D-DT, AC022903.1, CCT6B, ZNF830, LIG3, AC004223.2, SLFN5, AC022916.1, ENSG00000289211,
SLFN11, AC060766.4, SLFN12L, LASP1, ENSG00000265460, CDK12, ERBB2, IKZF3, PSMD3, MED24, LOC105371773, CCR7, AC125257.2, ACLY, ODAD4, CNP, NKIRAS2, DNAJC7, STAT3, NAGLU, ENSG00000266929, COASY, MLX, BECN1, PSME3,
MIR6781, IFI35, BRCA1, NBR1, ENSG00000267002, ENSG00000267340, TMEM106A, MEOX1, TMEM101, ATXN7L3, GPATCH8, DBF4B, AC005180.1, NMT1, DCAKD, ACBD4, HEXIM2-AS2, ENSG00000233483, ENSG00000267278, SPATA32, GOSR2, ENSG00000261886, ENSG00000262633, CDC27, EFCAB13,
ENSG00000263293, TBKBP1, LRRC46, MRPL10, SKAP1-AS2, SKAP1, HOXB4, IGF2BP1, AC091133.3, ABI3, GNGT2, PHB1, AC006487.2, SLC35B1, AC015795.1, FAM117A, DLX4, ITGA3, PICART1, LRRC59, LUC7L3, TOB1, TOB1-AS1, NME1-NME2, NME1,
NME2, PCTP, SCPEP1, MSI2, SRSF1, ENSG00000266086, ENSG00000279069, MKS1, LPO, LOC105371841, SUPT4H1, ENSG00000290039, TRIM37, LOC124904039, ENSG00000278863, VMP1, PTRH2, TUBD1, RPS6KB1, ENSG00000267318, HEATR6, ENSG00000267416, LOC100996660, AC025048.7, USP32,
MED13, ENSG00000289293, CYB561, DCAF7, ENSG00000288894, ENSG00000270587, CCDC47, DDX42, TCAM1P, PRR29, ICAM2, AC005803.1, SNORD104, SNHG25, SNORA50C, ENSG00000281311, TEX2, MIR5047, MIR3064, DDX5, MIR6080, HELZ, ENSG00000266473, PSMD12, NOL11,
C17orf58, KPNA2, VCF1, MTNAP1, CD300LD, FDXR, MRPL58, ENSG00000228007, GRB2, ENSG00000265342, TMEM94, LLGL2, GALK1, H3-3B, UNK, MIR4738, SRP68, UBALD2, SNHG16, AC015802.4, JMJD6, METTL23, MFSD11, SRSF2, MIR636,
RNU6-97P, SEC14L1, SNHG20, SCARNA16, MIR6516, SEPTIN9, LOC112268198, TMC6, SOCS3, SOCS3-DT, CYTH1, USP36, EIF4A3, ENSG00000279259, SLC26A11, SGSH, AC127496.5, CEP131, MCRIP1, P4HB, DUS1L, HEXD, CYBC1, AC132938.6, NARF,
NARF-AS2, YES1, LPIN2, MYL12B, MYL12-AS1, TGIF1, ENSG00000266153, RAB12, NDUFV2, ENSG00000265257, ENSG00000288939, AP005899.1, RNA5SP450, CHMP1B, ENSG00000267165, MPPE1, AP001269.4, RNU6-324P, SPIRE1, LDLRAD4, AP002505.3, AP005131.2, ENSG00000288839, SNRPD1, ABHD3,
RNU6-702P, RIOK3, TTC39C, HRH4, SS18, TAF4B, TRAPPC8, RNF138, ENSG00000265008, ZSCAN30, ZNF271P, AC011815.1, ZNF24, GALNT1, ELP2, SLC39A6, ENSG00000288917, TPGS2, KIAA1328, EPG5, ATP5F1A, HAUS1, SMAD2, ENSG00000267764, AC044840.1,
ACAA2, SCARNA17, ENSG00000252139, ENSG00000267322, CFAP53, MBD1, ATP8B1-AS1, LOC124900406, ZNF532, LMAN1, ZCCHC2, PHLPP1, BCL2, KDSR, KDSR-DT, VPS4B, TMX3, CD226, RTTN, LOC105372180, CNDP2, ZNF407, ENSG00000264116, ENSG00000266256, RPL26P35,
RBFA, TXNL4A, AC090360.1, BSG, ENSG00000267751, PRSS57, MED16, RNU6-9, ARID3A, GRIN3B, ABCA7, ENSG00000279753, MIDN, ENSG00000288704, CIRBP, CIRBP-AS1, PWWP3A, DAZAP1, RPS15, TCF3, ATP8B3, AC012615.1, AC012615.5, MKNK2, GADD45B,
AC092068.2, THOP1, ENSG00000288906, GNA15-DT, NCLN, DOHH, AC004637.1, PIP5K1C, TJP3, DAPK3, YJU2, ENSG00000280247, TICAM1, RPL36, HSD11B1L, MICOS13, LONP1, NDUFA11, VMAC, ENSG00000267314, ENSG00000267740, CLPP, AC011491.3, SLC25A23, CD70,
RPL7P50, TRIP10, GPR108, MIR6791, SH2D3A, VAV1, PNPLA6, FCER2, MAP2K7, AC010336.1, TIMM44, AC010336.8, CERS4, PIN1, PIN1-DT, SHFL, ANGPTL6, P2RY11, EIF3G, MIR4322, S1PR2, AC011511.3, ICAM1, CDC37, MIR1181,
KEAP1, S1PR5, SLC44A2, ILF3, ILF3-DT, YIPF2, TIMM29, SPC24, SWSAP1, AC024575.1, ZNF653, ENSG00000267477, ENSG00000257355, ZNF878, ENSG00000214189, ENSG00000290812, ZNF442, DHPS, ENSG00000285589, TNPO2, TRIR, RTBDN, DNASE2, AC020934.2, TRMT1
